Organism: Homo sapiens
Source: Human Phenotype Ontology gene annotations

Genes with this phenotype in their diseases (6):
- ABCC2 (ATP binding cassette subfamily C member 2): Dubin-Johnson syndrome (ORPHA:234, very frequent)
- CLTRN (collectrin, amino acid transport regulator): Hartnup disease (ORPHA:2116, very frequent)
- DMD (dystrophin): Becker muscular dystrophy (ORPHA:98895, very frequent)
- SLC6A19 (solute carrier family 6 member 19): Hartnup disease (ORPHA:2116, very frequent)
- TSC1 (TSC complex subunit 1): Lymphangioleiomyomatosis (ORPHA:538, occasional)
- TSC2 (TSC complex subunit 2): Lymphangioleiomyomatosis (ORPHA:538, occasional)

Further genes annotated to more specific terms (22):
AKR1D1, ALAD, ATP11C, BLVRA, CPOX, CPT2, GATA1, HGD, HMBS, IFT56, IRAK1, LPIN1, MPV17, MT-CO1, MT-CO3, OBSCN, PYGM, SAT1, SPP1, STAT4, UROD, UROS

Phenotype: Abnormal urinary color
An abnormal color of the urine, that is, the color of the urine appears different from the usual straw-yellow color.
Identifier: HP:0012086
Synonyms: Abnormal urine color; Abnormal urine colour
Parent terms: is a Abnormal macroscopic urine appearance
Child terms with annotated genes: Pink urine (1); Orange urine (1); Green urine (1); Red urine (4); Dark urine (16); Red-brown urine (4); Purple urine (4)
